Set: Chediak-Higashi syndrome
Species: Homo sapiens
Database: Enrichr library Rare Diseases AutoRIF Gene Lists
Set type: genes associated with a disease
Resource: https://amp.pharm.mssm.edu/geneshot/

Genes (188):
LAT AQP1 KITLG PRKN OCA2 STX11 BPI CXCL12 SCT IDE TPO STX17 MAG MAL TLR4 C2 INS SRY GATA2 HLA-DMB CD19 FH WDFY3 TRPM1 NES
CTNS ATXN3 NTS CEL MCOLN1 IL1R1 MICA GBA1 SH2D1A M6PR LAMP1 ARC CAPS HLA-A GPR143 NSMAF C5 NODAL MITF DMD NMI VPS33A STXBP2 RUNX1 FHL3
FOXN1 MCOLN3 BID FASLG AGA ATP7A EEA1 TLR3 SP6 MTRFR MSC EDN3 CD14 CGA MAP1LC3C NBEAL2 FAS FHL5 SLC45A2 HP LYST BCL2L1 TYR G6PD MLPH
ADAR HPS1 RAN AP3B1 MGRN1 RPE CASP7 HLA-B MYH9 SLA LRBA CA3 KIN PAH CR1 MPO CIC MALL MYO5A MC1R PAX3 RACK1 CD5 PCNA TGFB1
SLC24A5 VPS39 SPG11 RAB14 GALE SOX10 PRL HAX1 TNF DSE AK2 HLA-DRB1 CASP3 AIDA ANG SMPD1 VWF MYC PMEL SCAI CA2 FMR1 GATA1 POMC EGFR
BORA VPS33B ABCG1 PLAU ATP13A2 PIK3R4 CD4 PRF1 CTSG DHFR CD79A SRC BOC RAC2 UNC13D RAB27A STMN1 ERG GZMA ATRN CD34 ITCH HLA-DMA ABO XIAP
ADM ASIP FHL2 NBEA FGFR2 CD63 RAB9A TYRP1 ABCA1 CSH1 RAB11A RHO GAN C3 PML KIT SLC35D3 OSTM1 IRF8 LAMP2 IGF2R EDNRB VPS11 MLN TG
CTLA4 COIL KY WDR81 UNC13B SLC2A9 RIDA MUC13 CD68 CD2 RAB38 SNAI2 CCL5
